Relations of Homo sapiens MYO1B in MSigDB transcription factor motif sets, through Pathway Commons

MYO1B has its expression controlled by ATP12A; CUX1; PITX2; POU3F2; SRF; VSX1.